# clathrin-dependent endocytosis (GO:0072583)

Organism: Rattus norvegicus
Source: miEAA, GO Annotations indirect mature

microRNAs (1):
- rno-miR-17-5p
